# normal mitotic spindle pole body duplication

Organism: Schizosaccharomyces pombe
Source: PomBase single-locus phenotype annotations

A cellular process phenotype observed in the vegetative growth phase of the life cycle in which mitotic spindle pole body duplication is normal (i.e. indistinguishable from wild type).

Genes whose perturbation gives this phenotype (4):
- alp7 (kinetochore-associated protein Alp7): alp7+ (wild_type, Overexpression, cell growth assay) PMID:17579515
- brr6 (nuclear envelope protein Brr6/Brl1): brr6.ts8 (amino_acid_mutation, Not assayed or wild type, microscopy) PMID:22042620
- pcp1 (gamma tubulin complex linker, pericentrin/kendrin Pcp1): pcp1-18 (amino_acid_mutation, Not assayed or wild type, cell growth assay) PMID:19942852; pcp1-15 (amino_acid_mutation, Not assayed or wild type, cell growth assay) PMID:19942852
- sad1 (protein Sad1): sad1.2 (amino_acid_mutation, Not assayed or wild type, microscopy) PMID:27889481; sad1.1 (amino_acid_mutation, Not assayed or wild type, microscopy) PMID:28619713

Identifier: FYPO:0005380
Synonyms: normal mitotic SPB duplication; normal mitotic spindle pole body duplication during vegetative growth
Parent terms: is a normal cellular process during vegetative growth; is a normal spindle pole body organization
